Organism: Homo sapiens
Source: Harmonizome dataset COSMIC Cell Line Gene Mutation Profiles
Set type: cell line
Association: gene-cell line associations by mutation of gene in cell line
Measurement: gene mutation by data aggregation

Genes (326):
A4GNT, AASS, ABCA12, ABI3BP, ACOT12, ADAM22, ADAMTS14, ADAMTS15, ADAMTS18, ADAMTSL4, ADARB1, ADCY9, ADGRG2, ADGRV1, AFAP1, AGA, AKAP12, ALDH16A1, AMER2, AMOTL1, ANKRD30B, ANP32B, APBB3, AQP12B, ARFGEF1,
ARHGAP39, ARHGEF11, ARID1B, AS3MT, ASB10, ATAD3C, ATR, AXIN1, BAG6, BCL2, BCL3, BICRA, BNIP2, BTK, CACNA1E, CAMK2B, CASP12, CASP8AP2, CASS4, CATSPER2, CCDC138, CCDC90B, CCDC92, CD200, CDHR5,
CDK11A, CDK11B, CDK13, CDKN1B, CDS1, CGB1, CHRND, CKAP5, CKMT2, CLASP2, CMAHP, CMKLR1, CPT1C, CRIP3, CRISP1, CRISPLD1, CSMD1, CSNK2A1, CSRNP3, CTU2, CUL1, CYP1A1, CYP2A13, DDIT3, DDX3X,
DENND6A, DLC1, DNAAF3, DOCK5, DST, DUOX2, DYNC1H1, EHD3, ENPP1, ENTPD6, EPB41L4A, ERG, ETFDH, ETV3, EVPL, EXTL2, EZH2, FAM167A, FANCG, FAT3, FMN1, FOXE1, FOXN4, FXR2, GABRB3,
GAL3ST1, GATA2, GET4, GGA2, GNA13, GPATCH3, GRB14, GRK5, GRM1, GTF2IRD1, H19, HAPLN1, HCRTR2, HDAC5, HEATR5A, HIVEP2, HLA-B, HLTF, HRNR, HSD17B12, HYDIN, IBTK, IL17REL, IL31RA, INSM1,
INTS10, IRX3, ITPR3, KALRN, KCNH6, KCNIP3, KDM6B, KIAA0319, KIAA1671, KLB, KLHL26, KLHL6, KSR1, LAMA2, LIMS1, LPA, LPIN3, LRRC8D, LRRK2, LTB, LYPD6B, MAP3K19, MATCAP2, MCPH1, MEF2C,
MELTF, MFSD1, MFSD12, MKI67, MOXD1, MRPL22, MSH2, MSLNL, MTHFD1, MUC12, MUC4, MUC6, MXRA5, MYC, MYO15A, MYO1D, NAGS, NALCN, NARS2, NAV1, NEBL, NELFE, NFATC4, NIBAN2, NIN,
NLRP2, NOTCH3, NPHP4, NPHS1, NRAP, NUP155, OBSCN, OCA2, OGN, OR14A16, OR2D2, OR4N4, OR51B5, ORM1, P2RX5, PA2G4, PAAF1, PABIR3, PCDHB16, PCDHGA6, PCDHGA9, PCSK5, PDLIM7, PDXDC2P-NPIPB14P, PDZK1,
PDZRN4, PFKFB2, PHETA1, PIK3C2G, PIK3C3, PIK3CG, PKD1, PKD1L1, PKD1L3, PLEKHG4, PLPPR1, POM121L4P, POTEC, POU5F1B, PPFIA2, PPFIA4, PPL, PRKDC, PSMB1, PSME1, PTCD1, PTPRD, PUS1, RAB11FIP1, RAB11FIP2,
RABGGTA, RAD21L1, RAMP1, RAPGEF5, RAPGEFL1, RASEF, RBM34, RBMXL2, REST, RFPL1, RGPD3, RHBDF1, RMDN1, RNF169, RNF183, RPL18A, RYR1, SAMD9, SBF1, SCN2A, SCUBE2, SELENON, SEMA3E, SEMA5A, SFTA3,
SGCG, SH2B3, SH3RF1, SIPA1L3, SLC10A6, SLC22A12, SLC22A5, SLC25A23, SLC27A3, SLC37A1, SLCO5A1, SMC6, SOBP, SOWAHB, SOX13, SPNS3, SPTBN2, SPTBN5, SRP54, SRPK3, STEAP1, STK10, STK4, STRA6, STRADA,
SVIL, SYNJ2, TACC2, TANC2, TAP1, TBC1D16, TBC1D21, TC2N, TFG, TGFB1I1, TGM7, TIAM1, TMEM222, TMX3, TNFRSF25, TNKS2, TP53, TRIM37, TSC2, TSC22D3, TSR1, TTLL11, TTLL12, TTLL5, TTN,
TWF1, U2AF1L4, UBAP2, UBE2G2, UBE2I, UBXN10, UNC5D, USF3, USP38, USP4, VWA8, VWF, WDR53, WHRN, WNK1, WWC2, ZBTB35, ZBTB40, ZC3H15, ZFYVE26, ZNF174, ZNF248, ZNF280A, ZNF852, ZPLD1,
ZSCAN5DP

Gene list: ROS-50
cell line derived from -666 (Catalogue of Somatic Mutations In Cancer)
